Relations of Homo sapiens CCNF in curated interaction databases, through Pathway Commons (part 3 of 3)

CCNF interacts with RAI14 (BioGRID) [PMID 36114006]; RAN (BioGRID) [PMID 36114006]; RANBP2 (BioGRID) [PMID 36114006]; RANGAP1 (BioGRID) [PMID 33729478, 36114006]; RAPGEF6 (BioGRID) [PMID 36114006]; RARA (BioGRID) [PMID 33729478, 36114006]; RARS1 (BioGRID) [PMID 36114006]; RARS2 (BioGRID) [PMID 36114006]; RAVER1 (BioGRID) [PMID 33729478]; RBBP4 (BioGRID) [PMID 36114006]; RBBP6 (BioGRID) [PMID 36114006]; RBBP7 (BioGRID) [PMID 33729478, 36114006]; RBM10 (BioGRID) [PMID 36114006]; RBM11 (BioGRID) [PMID 33729478]; RBM12 (BioGRID) [PMID 36114006]; RBM14 (BioGRID) [PMID 36114006]; RBM15 (BioGRID) [PMID 33729478]; RBM17 (BioGRID) [PMID 36114006]; RBM27 (BioGRID) [PMID 36114006]; RBM28 (BioGRID) [PMID 36114006]; RBM3 (BioGRID) [PMID 36114006]; RBM39 (BioGRID) [PMID 36114006]; RBM4B (BioGRID) [PMID 33729478]; RBMX (BioGRID) [PMID 36114006]; RBMX2 (BioGRID) [PMID 36114006].
CCNF interacts with RBPJ (BioGRID) [PMID 30254149]; RBX1 (BioGRID) [PMID 21640084, 31577344, 33729478, 35231559, 36114006]; RCC1 (BioGRID) [PMID 36114006]; RCC2 (BioGRID) [PMID 36114006]; RCN1 (BioGRID) [PMID 36114006]; RCN2 (BioGRID) [PMID 36114006]; RDX (BioGRID) [PMID 36114006]; REC8 (BioGRID) [PMID 36114006]; RECQL5 (BioGRID) [PMID 36114006]; REL (BioGRID) [PMID 36114006]; RELA (BioGRID) [PMID 36114006]; RELCH (BioGRID) [PMID 36114006]; REPS1 (BioGRID) [PMID 36114006]; RER1 (BioGRID) [PMID 36114006]; RETSAT (BioGRID) [PMID 36114006]; RFC1 (BioGRID) [PMID 36114006]; RFC2 (BioGRID) [PMID 36114006]; RFC3 (BioGRID) [PMID 33729478, 36114006]; RFC5 (BioGRID) [PMID 36114006]; RHBDD2 (BioGRID) [PMID 36114006]; RHOT1 (BioGRID) [PMID 36114006]; RHOT2 (BioGRID) [PMID 36114006]; RICTOR (BioGRID) [PMID 36114006]; RIMOC1 (BioGRID) [PMID 36114006]; RIOX1 (BioGRID) [PMID 36114006].
CCNF interacts with RIPK1 (BioGRID) [PMID 36114006]; RNF138 (BioGRID) [PMID 33729478]; RNF213 (BioGRID) [PMID 36114006]; RNF214 (BioGRID) [PMID 36114006]; RNF25 (BioGRID) [PMID 36114006]; RNF31 (BioGRID) [PMID 36114006]; RNF5 (BioGRID) [PMID 36114006]; RNGTT (BioGRID) [PMID 36114006]; RNH1 (BioGRID) [PMID 33729478, 36114006]; RNPEP (BioGRID) [PMID 36114006]; ROCK1 (BioGRID) [PMID 36114006]; RP9 (BioGRID) [PMID 36114006]; RPA1 (BioGRID) [PMID 36114006]; RPA3 (BioGRID) [PMID 36114006]; RPAP1 (BioGRID) [PMID 36114006]; RPAP2 (BioGRID) [PMID 33729478]; RPAP3 (BioGRID) [PMID 36114006]; RPF2 (BioGRID) [PMID 36114006]; RPL10 (BioGRID) [PMID 33729478, 36114006]; RPL10A (BioGRID) [PMID 33729478]; RPL11 (BioGRID) [PMID 33729478, 36114006]; RPL12 (BioGRID) [PMID 36114006]; RPL13 (BioGRID) [PMID 33729478, 36114006]; RPL13A (BioGRID) [PMID 36114006]; RPL14 (BioGRID) [PMID 33729478, 36114006].
CCNF interacts with RPL15 (BioGRID) [PMID 33729478, 36114006]; RPL17 (BioGRID) [PMID 33729478, 36114006]; RPL18 (BioGRID) [PMID 33729478, 36114006]; RPL18A (BioGRID) [PMID 36114006]; RPL19 (BioGRID) [PMID 33729478, 36114006]; RPL22 (BioGRID) [PMID 33729478]; RPL23 (BioGRID) [PMID 33729478, 36114006]; RPL23A (BioGRID) [PMID 36114006]; RPL24 (BioGRID) [PMID 33729478, 36114006]; RPL26 (BioGRID) [PMID 33729478, 36114006]; RPL27A (BioGRID) [PMID 33729478, 36114006]; RPL28 (BioGRID) [PMID 33729478, 36114006]; RPL29 (BioGRID) [PMID 33729478, 36114006]; RPL3 (BioGRID) [PMID 33729478, 36114006]; RPL30 (BioGRID) [PMID 36114006]; RPL31 (BioGRID) [PMID 33729478, 36114006]; RPL32 (BioGRID) [PMID 36114006]; RPL34 (BioGRID) [PMID 33729478, 36114006]; RPL35 (BioGRID) [PMID 36114006]; RPL35A (BioGRID) [PMID 36114006]; RPL36 (BioGRID) [PMID 36114006]; RPL36A (BioGRID) [PMID 36114006]; RPL37A (BioGRID) [PMID 36114006]; RPL37AP8 (BioGRID) [PMID 33729478]; RPL38 (BioGRID) [PMID 33729478, 36114006].
CCNF interacts with RPL3L (BioGRID) [PMID 33729478]; RPL4 (BioGRID) [PMID 33729478, 36114006]; RPL5 (BioGRID) [PMID 36114006]; RPL6 (BioGRID) [PMID 36114006]; RPL7 (BioGRID) [PMID 33729478, 36114006]; RPL7A (BioGRID) [PMID 33729478, 36114006]; RPL7L1 (BioGRID) [PMID 36114006]; RPL8 (BioGRID) [PMID 33729478, 36114006]; RPL9 (BioGRID) [PMID 33729478]; RPL9P7 (BioGRID) [PMID 33729478]; RPL9P8 (BioGRID) [PMID 33729478]; RPLP0 (BioGRID) [PMID 33729478, 36114006]; RPLP2 (BioGRID) [PMID 36114006]; RPN1 (BioGRID) [PMID 36114006]; RPP25L (BioGRID) [PMID 36114006]; RPP30 (BioGRID) [PMID 36114006]; RPRD1B (BioGRID) [PMID 36114006]; RPRD2 (BioGRID) [PMID 36114006]; RPS10 (BioGRID) [PMID 36114006]; RPS11 (BioGRID) [PMID 33729478, 36114006]; RPS12 (BioGRID) [PMID 36114006]; RPS13 (BioGRID) [PMID 33729478, 36114006]; RPS14 (BioGRID) [PMID 33729478, 36114006]; RPS15 (BioGRID) [PMID 36114006]; RPS15A (BioGRID) [PMID 33729478, 36114006].
CCNF interacts with RPS16 (BioGRID) [PMID 36114006]; RPS18 (BioGRID) [PMID 33729478, 36114006]; RPS19 (BioGRID) [PMID 36114006]; RPS2 (BioGRID) [PMID 33729478]; RPS20 (BioGRID) [PMID 33729478, 36114006]; RPS21 (BioGRID) [PMID 36114006]; RPS23 (BioGRID) [PMID 36114006]; RPS24 (BioGRID) [PMID 33729478, 36114006]; RPS25 (BioGRID) [PMID 33729478, 36114006]; RPS26 (BioGRID) [PMID 36114006]; RPS27 (BioGRID) [PMID 33729478, 36114006]; RPS27A (BioGRID) [PMID 33729478]; RPS27L (BioGRID) [PMID 36114006]; RPS28 (BioGRID) [PMID 33729478, 36114006]; RPS3 (BioGRID) [PMID 33729478, 36114006]; RPS3A (BioGRID) [PMID 33729478, 36114006]; RPS4X (BioGRID) [PMID 33729478, 36114006]; RPS5 (BioGRID) [PMID 33729478, 36114006]; RPS6 (BioGRID) [PMID 33729478, 36114006]; RPS6KA3 (BioGRID) [PMID 36114006]; RPS7 (BioGRID) [PMID 33729478, 36114006]; RPS8 (BioGRID) [PMID 33729478, 36114006]; RPS9 (BioGRID) [PMID 33729478, 36114006]; RPSA (BioGRID) [PMID 33729478, 36114006]; RPTOR (BioGRID) [PMID 36114006].
CCNF interacts with RRAS2 (BioGRID) [PMID 33729478]; RRBP1 (BioGRID) [PMID 36114006]; RRM1 (BioGRID) [PMID 36114006]; RRM2 (IntAct/BioGRID) [PMID 22632967, 31130363, 35813202, 36114006]; RRP1 (BioGRID) [PMID 33729478]; RRP12 (BioGRID) [PMID 36114006]; RRP1B (BioGRID) [PMID 33729478, 36114006]; RRP9 (BioGRID) [PMID 33729478]; RRS1 (BioGRID) [PMID 36114006]; RSL1D1 (BioGRID) [PMID 36114006]; RTCB (BioGRID) [PMID 36114006]; RTN4 (BioGRID) [PMID 36114006]; RTRAF (BioGRID) [PMID 36114006]; RUFY1 (BioGRID) [PMID 36114006]; RUVBL1 (BioGRID) [PMID 36114006]; RUVBL2 (BioGRID) [PMID 33729478, 36114006]; S100A10 (BioGRID) [PMID 36114006]; S100A11 (BioGRID) [PMID 33729478]; S100A14 (BioGRID) [PMID 36114006]; SALL2 (BioGRID) [PMID 33729478]; SAMD11 (BioGRID) [PMID 33729478, 36114006]; SAMD4B (BioGRID) [PMID 36114006]; SAMHD1 (BioGRID) [PMID 33729478, 36114006]; SARM1 (BioGRID) [PMID 36114006]; SARS1 (BioGRID) [PMID 36114006].
CCNF interacts with SARS2 (BioGRID) [PMID 36114006]; SART3 (BioGRID) [PMID 33729478, 36114006]; SCAMP1 (BioGRID) [PMID 33729478]; SCAMP2 (BioGRID) [PMID 36114006]; SCAPER (BioGRID) [PMID 36114006]; SCML2 (BioGRID) [PMID 36114006]; SCO2 (BioGRID) [PMID 36114006]; SCRIB (BioGRID) [PMID 36114006]; SCYL1 (BioGRID) [PMID 25980818]; SDC2 (BioGRID) [PMID 36114006]; SDF2 (BioGRID) [PMID 36114006]; SDF4 (BioGRID) [PMID 36114006]; SDHA (BioGRID) [PMID 36114006]; SDHB (BioGRID) [PMID 33729478, 36114006]; SEC16A (BioGRID) [PMID 36114006]; SEC22B (BioGRID) [PMID 36114006]; SEC23A (BioGRID) [PMID 36114006]; SEC23B (BioGRID) [PMID 36114006]; SEC23IP (BioGRID) [PMID 36114006]; SEC24A (BioGRID) [PMID 36114006]; SEC24B (BioGRID) [PMID 36114006]; SEC24C (BioGRID) [PMID 36114006]; SEC31A (BioGRID) [PMID 36114006]; SEC61A1 (BioGRID) [PMID 36114006]; SEC61B (BioGRID) [PMID 36114006].
CCNF interacts with SEH1L (BioGRID) [PMID 36114006]; SENP3 (BioGRID) [PMID 36114006]; SEPTIN11 (BioGRID) [PMID 36114006]; SEPTIN2 (BioGRID) [PMID 36114006]; SEPTIN7 (BioGRID) [PMID 36114006]; SEPTIN9 (BioGRID) [PMID 36114006]; SERBP1 (BioGRID) [PMID 36114006]; SERPINH1 (BioGRID) [PMID 36114006]; SET (BioGRID) [PMID 36114006]; SETD1A (BioGRID) [PMID 33729478]; SF3A1 (BioGRID) [PMID 33729478, 36114006]; SF3B1 (BioGRID) [PMID 36114006]; SF3B2 (BioGRID) [PMID 36114006]; SF3B3 (BioGRID) [PMID 36114006]; SF3B4 (BioGRID) [PMID 33729478]; SF3B6 (BioGRID) [PMID 33729478, 36114006]; SFPQ (BioGRID) [PMID 33729478, 36114006]; SFXN1 (BioGRID) [PMID 36114006]; SFXN2 (BioGRID) [PMID 36114006]; SFXN3 (BioGRID) [PMID 36114006]; SFXN4 (BioGRID) [PMID 36114006]; SGK3 (BioGRID) [PMID 36114006]; SGPL1 (BioGRID) [PMID 36114006]; SH2B1 (BioGRID) [PMID 36114006]; SH3BGRL3 (BioGRID) [PMID 33729478].
CCNF interacts with SH3GLB1 (BioGRID) [PMID 36114006]; SHMT1 (BioGRID) [PMID 36114006]; SHMT2 (BioGRID) [PMID 33729478]; SHTN1 (BioGRID) [PMID 36114006]; SIGMAR1 (BioGRID) [PMID 36114006]; SIN3B (BioGRID) [PMID 33729478]; SIPA1L2 (BioGRID) [PMID 36114006]; SIPA1L3 (BioGRID) [PMID 33729478]; SIRT5 (BioGRID) [PMID 33168699]; SKA1 (BioGRID) [PMID 36114006]; SKA3 (BioGRID) [PMID 36114006]; SKIC3 (BioGRID) [PMID 36114006]; SKIC8 (BioGRID) [PMID 36114006]; SKP1 (IntAct/DIP/BioGRID) [PMID 17215248, 20596027, 21640084, 22632967, 28614300, 28954236 and 8 more]; SLAIN2 (BioGRID) [PMID 36114006]; SLBP (BioGRID) [PMID 27773672, 28118078]; SLC16A1 (BioGRID) [PMID 36114006]; SLC16A8 (BioGRID) [PMID 33729478]; SLC1A5 (BioGRID) [PMID 36114006]; SLC25A1 (BioGRID) [PMID 33729478, 36114006]; SLC25A11 (BioGRID) [PMID 33729478, 36114006]; SLC25A12 (BioGRID) [PMID 36114006]; SLC25A13 (BioGRID) [PMID 33729478, 36114006]; SLC25A19 (BioGRID) [PMID 36114006]; SLC25A20 (BioGRID) [PMID 36114006].
CCNF interacts with SLC25A21 (BioGRID) [PMID 36114006]; SLC25A22 (BioGRID) [PMID 36114006]; SLC25A3 (BioGRID) [PMID 33729478, 36114006]; SLC25A4 (BioGRID) [PMID 36114006]; SLC25A46 (BioGRID) [PMID 36114006]; SLC25A5 (BioGRID) [PMID 33729478, 36114006]; SLC25A6 (BioGRID) [PMID 33729478, 36114006]; SLC27A2 (BioGRID) [PMID 36114006]; SLC27A3 (BioGRID) [PMID 36114006]; SLC27A4 (BioGRID) [PMID 36114006]; SLC2A1 (BioGRID) [PMID 36114006]; SLC30A7 (BioGRID) [PMID 36114006]; SLC35E1 (BioGRID) [PMID 36114006]; SLC39A10 (BioGRID) [PMID 36114006]; SLC39A3 (BioGRID) [PMID 36114006]; SLC3A2 (BioGRID) [PMID 33729478, 36114006]; SLC4A1AP (BioGRID) [PMID 36114006]; SLC7A1 (BioGRID) [PMID 36114006]; SLC7A6 (BioGRID) [PMID 36114006]; SLFN11 (BioGRID) [PMID 36114006]; SLK (BioGRID) [PMID 36114006]; SLX9 (BioGRID) [PMID 33729478]; SMAD2 (BioGRID) [PMID 36114006]; SMAD4 (BioGRID) [PMID 36114006]; SMAP2 (BioGRID) [PMID 36114006].
CCNF interacts with SMARCA4 (BioGRID) [PMID 36114006]; SMARCA5 (BioGRID) [PMID 36114006]; SMARCB1 (BioGRID) [PMID 33729478]; SMARCC1 (BioGRID) [PMID 36114006]; SMARCC2 (BioGRID) [PMID 36114006]; SMARCE1 (BioGRID) [PMID 36114006]; SMC1A (BioGRID) [PMID 33729478, 36114006]; SMC1B (BioGRID) [PMID 36114006]; SMC2 (BioGRID) [PMID 36114006]; SMC3 (BioGRID) [PMID 36114006]; SMC4 (BioGRID) [PMID 33729478, 36114006]; SMN1 (BioGRID) [PMID 36114006]; SMN2 (BioGRID) [PMID 36114006]; SMPD4 (BioGRID) [PMID 36114006]; SMS (BioGRID) [PMID 36114006]; SNAP29 (BioGRID) [PMID 36114006]; SND1 (BioGRID) [PMID 33729478, 36114006]; SNRNP200 (BioGRID) [PMID 36114006]; SNRNP40 (BioGRID) [PMID 33729478]; SNRNP70 (BioGRID) [PMID 33729478, 36114006]; SNRPA (BioGRID) [PMID 33729478, 36114006]; SNRPA1 (BioGRID) [PMID 36114006]; SNRPB2 (BioGRID) [PMID 33729478]; SNRPD1 (BioGRID) [PMID 36114006]; SNRPD2 (BioGRID) [PMID 33729478, 36114006].
CCNF interacts with SNRPE (BioGRID) [PMID 36114006]; SNU13 (BioGRID) [PMID 33729478, 36114006]; SNW1 (BioGRID) [PMID 33729478]; SNX17 (BioGRID) [PMID 33729478]; SNX18 (BioGRID) [PMID 36114006]; SNX9 (BioGRID) [PMID 36114006]; SON (BioGRID) [PMID 33729478, 36114006]; SORT1 (BioGRID) [PMID 36114006]; SPAG5 (BioGRID) [PMID 36114006]; SPAG9 (BioGRID) [PMID 36114006]; SPART (BioGRID) [PMID 36114006]; SPCS2 (BioGRID) [PMID 36114006]; SPPL2A (BioGRID) [PMID 36114006]; SPTAN1 (BioGRID) [PMID 36114006]; SPTBN1 (BioGRID) [PMID 33729478, 36114006]; SPTLC1 (BioGRID) [PMID 36114006]; SPTLC2 (BioGRID) [PMID 36114006]; SQSTM1 (BioGRID) [PMID 28852778, 31577344]; SREK1IP1 (BioGRID) [PMID 36114006]; SRI (BioGRID) [PMID 36114006]; SRM (BioGRID) [PMID 33729478, 36114006]; SRP14 (BioGRID) [PMID 36114006]; SRP68 (BioGRID) [PMID 36114006]; SRPK1 (BioGRID) [PMID 36114006]; SRPK2 (BioGRID) [PMID 36114006].
CCNF interacts with SRPRB (BioGRID) [PMID 36114006]; SRRM2 (BioGRID) [PMID 36114006]; SRRT (BioGRID) [PMID 36114006]; SRSF1 (BioGRID) [PMID 33729478, 36114006]; SRSF11 (BioGRID) [PMID 36114006]; SRSF2 (BioGRID) [PMID 36114006]; SRSF3 (BioGRID) [PMID 33729478, 36114006]; SRSF5 (BioGRID) [PMID 36114006]; SRSF6 (BioGRID) [PMID 36114006]; SRSF7 (BioGRID) [PMID 33729478, 36114006]; SRSF9 (BioGRID) [PMID 36114006]; SSB (BioGRID) [PMID 33729478, 36114006]; SSBP1 (BioGRID) [PMID 33729478, 36114006]; SSR1 (BioGRID) [PMID 36114006]; SSR4 (BioGRID) [PMID 36114006]; SSU72 (BioGRID) [PMID 33729478]; ST13 (BioGRID) [PMID 36114006]; ST13P4 (BioGRID) [PMID 33729478]; STAG2 (BioGRID) [PMID 36114006]; STAM (BioGRID) [PMID 36114006]; STAM2 (BioGRID) [PMID 36114006]; STAT1 (BioGRID) [PMID 36114006]; STAT3 (BioGRID) [PMID 36114006]; STAU1 (BioGRID) [PMID 36114006]; STIL (BioGRID) [PMID 33729478].
CCNF interacts with STIM1 (BioGRID) [PMID 36114006]; STIP1 (BioGRID) [PMID 36114006]; STK39 (BioGRID) [PMID 36114006]; STK4 (BioGRID) [PMID 36114006]; STOM (BioGRID) [PMID 36114006]; STOML2 (BioGRID) [PMID 33729478, 36114006]; STRAP (BioGRID) [PMID 36114006]; STT3A (BioGRID) [PMID 36114006]; STUB1 (BioGRID) [PMID 33729478, 36114006]; STX12 (BioGRID) [PMID 36114006]; STX17 (BioGRID) [PMID 36114006]; SUB1 (BioGRID) [PMID 33729478, 36114006]; SUCLA2 (BioGRID) [PMID 36114006]; SUGT1 (BioGRID) [PMID 36114006]; SUMO4 (BioGRID) [PMID 33729478]; SUPT16H (BioGRID) [PMID 33729478]; SUPT5H (BioGRID) [PMID 36114006]; SUPT6H (BioGRID) [PMID 36114006]; SURF4 (BioGRID) [PMID 36114006]; SURF6 (BioGRID) [PMID 36114006]; SUZ12 (BioGRID) [PMID 36114006]; SV2A (BioGRID) [PMID 36114006]; SVIL (BioGRID) [PMID 36114006]; SYAP1 (BioGRID) [PMID 36114006]; SYNCRIP (BioGRID) [PMID 36114006].
CCNF interacts with SYNGR1 (BioGRID) [PMID 36114006]; SYNGR2 (BioGRID) [PMID 33729478, 36114006]; TACC3 (BioGRID) [PMID 36114006]; TAF15 (BioGRID) [PMID 36114006]; TAF5L (BioGRID) [PMID 33729478]; TAF6L (BioGRID) [PMID 36114006]; TAGLN2 (BioGRID) [PMID 36114006]; TARBP1 (BioGRID) [PMID 36114006]; TARDBP (BioGRID) [PMID 31577344, 33729478, 35231559, 36114006]; TARS1 (BioGRID) [PMID 36114006]; TARS2 (BioGRID) [PMID 36114006]; TASOR (BioGRID) [PMID 36114006]; TASOR2 (BioGRID) [PMID 33729478]; TAX1BP1 (BioGRID) [PMID 33729478]; TBC1D15 (BioGRID) [PMID 36114006]; TBC1D4 (BioGRID) [PMID 33729478, 36114006]; TBC1D7 (BioGRID) [PMID 36114006]; TBCA (BioGRID) [PMID 33729478]; TBCB (BioGRID) [PMID 36114006]; TBCD (BioGRID) [PMID 36114006]; TBK1 (BioGRID) [PMID 36114006]; TBL2 (BioGRID) [PMID 36114006]; TBL3 (BioGRID) [PMID 33729478]; TCAF1 (BioGRID) [PMID 36114006]; TCEAL1 (BioGRID) [PMID 36114006].
CCNF interacts with TCOF1 (BioGRID) [PMID 36114006]; TCP1 (BioGRID) [PMID 36114006]; TECR (BioGRID) [PMID 36114006]; TELO2 (BioGRID) [PMID 36114006]; TES (BioGRID) [PMID 36114006]; TEX10 (BioGRID) [PMID 36114006]; TFAM (BioGRID) [PMID 36114006]; TFB2M (BioGRID) [PMID 36114006]; TFG (BioGRID) [PMID 36114006]; TFIP11 (BioGRID) [PMID 36114006]; TFRC (BioGRID) [PMID 36114006]; TGM1 (BioGRID) [PMID 36114006]; TGM3 (BioGRID) [PMID 36114006]; THADA (BioGRID) [PMID 36114006]; THEM6 (BioGRID) [PMID 36114006]; THOC2 (BioGRID) [PMID 36114006]; THOC6 (BioGRID) [PMID 33729478, 36114006]; THRAP3 (BioGRID) [PMID 36114006]; THTPA (BioGRID) [PMID 36114006]; THUMPD3 (BioGRID) [PMID 36114006]; TIAL1 (BioGRID) [PMID 36114006]; TIMM21 (BioGRID) [PMID 36114006]; TIMM50 (BioGRID) [PMID 36114006]; TIPRL (BioGRID) [PMID 33729478, 36114006]; TJP1 (BioGRID) [PMID 36114006].
CCNF interacts with TJP2 (BioGRID) [PMID 36114006]; TK1 (BioGRID) [PMID 36114006]; TKT (BioGRID) [PMID 33729478, 36114006]; TLE3 (BioGRID) [PMID 36114006]; TLN1 (BioGRID) [PMID 36114006]; TM9SF3 (BioGRID) [PMID 36114006]; TMCO1 (BioGRID) [PMID 36114006]; TMED2 (BioGRID) [PMID 36114006]; TMEM109 (BioGRID) [PMID 33729478]; TMEM11 (BioGRID) [PMID 36114006]; TMEM126A (BioGRID) [PMID 36114006]; TMEM143 (BioGRID) [PMID 33729478]; TMEM161A (BioGRID) [PMID 36114006]; TMEM165 (BioGRID) [PMID 36114006]; TMEM177 (BioGRID) [PMID 36114006]; TMEM201 (BioGRID) [PMID 36114006]; TMEM209 (BioGRID) [PMID 36114006]; TMEM258 (BioGRID) [PMID 33729478]; TMEM263 (BioGRID) [PMID 36114006]; TMEM33 (BioGRID) [PMID 36114006]; TMEM43 (BioGRID) [PMID 36114006]; TMOD3 (BioGRID) [PMID 33729478]; TMPO (BioGRID) [PMID 36114006]; TMX1 (BioGRID) [PMID 33729478]; TMX3 (BioGRID) [PMID 36114006].
CCNF interacts with TNKS1BP1 (BioGRID) [PMID 36114006]; TNPO1 (BioGRID) [PMID 33729478, 36114006]; TNPO3 (BioGRID) [PMID 36114006]; TNRC6A (BioGRID) [PMID 36114006]; TNRC6B (BioGRID) [PMID 36114006]; TOLLIP (BioGRID) [PMID 33729478, 36114006]; TOMM20 (BioGRID) [PMID 33729478]; TONSL (BioGRID) [PMID 33729478]; TOP1 (BioGRID) [PMID 36114006]; TOP2A (BioGRID) [PMID 36114006]; TOP2B (BioGRID) [PMID 36114006]; TOP3B (BioGRID) [PMID 36114006]; TOR1AIP2 (BioGRID) [PMID 36114006]; TP53 (BioGRID) [PMID 36114006]; TP53BP2 (BioGRID) [PMID 36114006]; TPI1 (BioGRID) [PMID 33729478, 36114006]; TPM1 (BioGRID) [PMID 33729478]; TPM3 (BioGRID) [PMID 33729478, 36114006]; TPM4 (BioGRID) [PMID 33729478]; TPP1 (BioGRID) [PMID 36114006]; TPP2 (BioGRID) [PMID 36114006]; TPR (BioGRID) [PMID 36114006]; TPT1 (BioGRID) [PMID 36114006]; TRA2B (BioGRID) [PMID 36114006]; TRABD (BioGRID) [PMID 36114006].
CCNF interacts with TRAF6 (BioGRID) [PMID 36114006]; TRAFD1 (BioGRID) [PMID 33729478]; TRAM1 (BioGRID) [PMID 36114006]; TRAP1 (BioGRID) [PMID 36114006]; TRIM25 (BioGRID) [PMID 29117863]; TRIM28 (BioGRID) [PMID 33729478, 36114006]; TRIM32 (BioGRID) [PMID 36114006]; TRIM33 (BioGRID) [PMID 36114006]; TRIO (BioGRID) [PMID 36114006]; TRIP12 (BioGRID) [PMID 33729478]; TRIP13 (BioGRID) [PMID 36114006]; TRIP6 (BioGRID) [PMID 36114006]; TRMT1 (BioGRID) [PMID 33729478]; TRMT10C (BioGRID) [PMID 36114006]; TRMT112 (BioGRID) [PMID 36114006]; TRMT1L (BioGRID) [PMID 33729478, 36114006]; TRMT2A (BioGRID) [PMID 33729478, 36114006]; TSC2 (BioGRID) [PMID 36114006]; TSN (BioGRID) [PMID 36114006]; TSPYL2 (BioGRID) [PMID 36114006]; TTC1 (BioGRID) [PMID 36114006]; TTC27 (BioGRID) [PMID 36114006]; TTC3 (BioGRID) [PMID 33729478]; TTC5 (BioGRID) [PMID 36114006]; TTC9C (BioGRID) [PMID 36114006].
CCNF interacts with TTF2 (BioGRID) [PMID 36114006]; TTK (BioGRID) [PMID 36114006]; TUBA1A (BioGRID) [PMID 36114006]; TUBB (BioGRID) [PMID 36114006]; TUBB2B (BioGRID) [PMID 36114006]; TUBB3 (BioGRID) [PMID 36114006]; TUBB4A (BioGRID) [PMID 36114006]; TUBB4B (BioGRID) [PMID 33729478, 36114006]; TUBB6 (BioGRID) [PMID 36114006]; TUBB8 (BioGRID) [PMID 36114006]; TUBGCP2 (BioGRID) [PMID 36114006]; TUBGCP3 (BioGRID) [PMID 36114006]; TUFM (BioGRID) [PMID 33729478, 36114006]; TUT4 (BioGRID) [PMID 36114006]; TXLNA (BioGRID) [PMID 36114006]; TXN (BioGRID) [PMID 36114006]; TXNDC12 (BioGRID) [PMID 36114006]; TXNL1 (BioGRID) [PMID 33729478, 36114006]; TXNRD1 (BioGRID) [PMID 36114006]; TYSND1 (BioGRID) [PMID 36114006]; U2AF1 (BioGRID) [PMID 33729478, 36114006]; U2AF2 (BioGRID) [PMID 36114006]; U2SURP (BioGRID) [PMID 36114006]; UAP1 (BioGRID) [PMID 36114006]; UBA1 (BioGRID) [PMID 36114006].
CCNF interacts with UBA2 (BioGRID) [PMID 36114006]; UBA52 (BioGRID) [PMID 33729478]; UBA6 (BioGRID) [PMID 36114006]; UBAC2 (BioGRID) [PMID 36114006]; UBAP2 (BioGRID) [PMID 36114006]; UBAP2L (BioGRID) [PMID 33729478, 36114006]; UBB (BioGRID) [PMID 33729478]; UBC (BioGRID) [PMID 33729478, 36114006]; UBE2A (BioGRID) [PMID 36114006]; UBE2I (BioGRID) [PMID 36114006]; UBE2K (BioGRID) [PMID 33729478]; UBE2L3 (BioGRID) [PMID 36114006]; UBE2L6 (BioGRID) [PMID 36114006]; UBE2M (BioGRID) [PMID 36114006]; UBE2N (BioGRID) [PMID 36114006]; UBE2NL (BioGRID) [PMID 33729478]; UBE2O (BioGRID) [PMID 36114006]; UBE2Q1 (BioGRID) [PMID 36114006]; UBE3A (BioGRID) [PMID 36114006]; UBE3C (BioGRID) [PMID 36114006]; UBIAD1 (BioGRID) [PMID 36114006]; UBL5 (BioGRID) [PMID 33729478]; UBQLN2 (BioGRID) [PMID 33729478]; UBR4 (BioGRID) [PMID 36114006]; UBR5 (BioGRID) [PMID 36114006].
CCNF interacts with UCK2 (BioGRID) [PMID 36114006]; UCKL1 (BioGRID) [PMID 33729478]; UFD1 (BioGRID) [PMID 36114006]; UGDH (BioGRID) [PMID 36114006]; UGP2 (BioGRID) [PMID 36114006]; UHRF1 (BioGRID) [PMID 33729478, 36114006]; UMPS (BioGRID) [PMID 36114006]; UNC45A (BioGRID) [PMID 33729478, 36114006]; UPF1 (BioGRID) [PMID 36114006]; UPF2 (BioGRID) [PMID 36114006]; UQCR10 (BioGRID) [PMID 36114006]; UQCRC1 (BioGRID) [PMID 36114006]; UQCRC2 (BioGRID) [PMID 36114006]; UQCRFS1P1 (BioGRID) [PMID 33729478]; USP1 (BioGRID) [PMID 33729478]; USP10 (BioGRID) [PMID 36114006]; USP11 (BioGRID) [PMID 36114006]; USP14 (BioGRID) [PMID 36114006]; USP15 (BioGRID) [PMID 36114006]; USP16 (BioGRID) [PMID 36114006]; USP19 (BioGRID) [PMID 36114006]; USP24 (BioGRID) [PMID 36114006]; USP47 (BioGRID) [PMID 36114006]; USP7 (BioGRID) [PMID 33729478, 36114006, 36342772]; USP8 (BioGRID) [PMID 36114006].
CCNF interacts with USP9X (BioGRID) [PMID 36114006]; UTP14A (BioGRID) [PMID 33729478]; UTP18 (BioGRID) [PMID 33729478]; UTP4 (BioGRID) [PMID 33729478]; UTRN (BioGRID) [PMID 36114006]; VAPA (BioGRID) [PMID 36114006]; VARS1 (BioGRID) [PMID 36114006]; VBP1 (BioGRID) [PMID 36114006]; VCL (BioGRID) [PMID 36114006]; VCP (BioGRID) [PMID 31577344, 33729478, 36114006]; VDAC1 (BioGRID) [PMID 36114006]; VDAC2 (BioGRID) [PMID 33729478, 36114006]; VDAC3 (BioGRID) [PMID 33729478, 36114006]; VIM (BioGRID) [PMID 36114006]; VKORC1L1 (BioGRID) [PMID 36114006]; VMP1 (BioGRID) [PMID 36114006]; VPS18 (BioGRID) [PMID 36114006]; VPS28 (BioGRID) [PMID 36114006]; VPS35 (BioGRID) [PMID 36114006]; VPS4A (BioGRID) [PMID 36114006]; VPS4B (BioGRID) [PMID 36114006]; VTA1 (BioGRID) [PMID 33729478]; WAPL (BioGRID) [PMID 33729478, 36114006]; WASL (BioGRID) [PMID 36114006]; WDCP (BioGRID) [PMID 36114006].
CCNF interacts with WDR12 (BioGRID) [PMID 36114006]; WDR18 (BioGRID) [PMID 36114006]; WDR26 (BioGRID) [PMID 36114006]; WDR3 (BioGRID) [PMID 33729478]; WDR36 (BioGRID) [PMID 33729478, 36114006]; WDR43 (BioGRID) [PMID 36114006]; WDR48 (BioGRID) [PMID 33729478]; WDR5 (BioGRID) [PMID 33729478, 36114006]; WDR6 (BioGRID) [PMID 36114006]; WDR62 (BioGRID) [PMID 36114006]; WDR7 (BioGRID) [PMID 36114006]; WDR74 (BioGRID) [PMID 33729478]; WDR77 (BioGRID) [PMID 33729478, 36114006]; WDR81 (BioGRID) [PMID 36114006]; WDR82 (BioGRID) [PMID 36114006]; WDR91 (BioGRID) [PMID 36114006]; WDTC1 (BioGRID) [PMID 36114006]; WEE1 (BioGRID) [PMID 33729478]; WNK1 (BioGRID) [PMID 36114006]; WRNIP1 (BioGRID) [PMID 33729478, 36114006]; XPNPEP1 (BioGRID) [PMID 36114006]; XPO1 (BioGRID) [PMID 36114006]; XPO5 (BioGRID) [PMID 36114006]; XPOT (BioGRID) [PMID 36114006]; XRCC1 (BioGRID) [PMID 36114006].
CCNF interacts with XRCC5 (BioGRID) [PMID 33729478, 36114006]; XRCC6 (BioGRID) [PMID 33729478, 36114006]; XRN1 (BioGRID) [PMID 36114006]; XRN2 (BioGRID) [PMID 33729478, 36114006]; XXYLT1 (BioGRID) [PMID 36114006]; YARS1 (BioGRID) [PMID 33729478, 36114006]; YBX1 (BioGRID) [PMID 33729478, 36114006]; YBX3 (BioGRID) [PMID 36114006]; YEATS2 (BioGRID) [PMID 33729478]; YIPF5 (BioGRID) [PMID 36114006]; YLPM1 (BioGRID) [PMID 36114006]; YME1L1 (BioGRID) [PMID 36114006]; YRDC (BioGRID) [PMID 36114006]; YTHDC2 (BioGRID) [PMID 36114006]; YTHDF1 (BioGRID) [PMID 36114006]; YTHDF2 (BioGRID) [PMID 36114006]; YTHDF3 (BioGRID) [PMID 36114006]; YWHAB (BioGRID) [PMID 33729478, 36114006]; YWHAE (BioGRID) [PMID 33729478, 36114006]; YWHAG (BioGRID) [PMID 33729478, 36114006]; YWHAH (BioGRID) [PMID 36114006]; YWHAQ (BioGRID) [PMID 33729478]; YWHAZ (BioGRID) [PMID 33729478, 36114006]; ZBTB1 (BioGRID) [PMID 33729478]; ZBTB33 (BioGRID) [PMID 33729478].
CCNF interacts with ZC3H11A (BioGRID) [PMID 33729478]; ZC3H15 (BioGRID) [PMID 36114006]; ZC3HAV1 (BioGRID) [PMID 36114006]; ZC3HC1 (BioGRID) [PMID 36114006]; ZCCHC17 (BioGRID) [PMID 36114006]; ZDHHC21 (BioGRID) [PMID 36114006]; ZFAND5 (BioGRID) [PMID 33729478]; ZFR (BioGRID) [PMID 33729478, 36114006]; ZFYVE16 (BioGRID) [PMID 36114006]; ZGPAT (BioGRID) [PMID 33729478]; ZNF318 (BioGRID) [PMID 33729478, 36114006]; ZNF503 (BioGRID) [PMID 36114006]; ZNF598 (BioGRID) [PMID 33729478, 36114006]; ZNF638 (BioGRID) [PMID 33729478]; ZNF687 (BioGRID) [PMID 33729478]; ZNHIT6 (BioGRID) [PMID 33729478, 36114006]; ZNRD2 (BioGRID) [PMID 36114006]; ZW10 (BioGRID) [PMID 36114006]; ZWINT (BioGRID) [PMID 33729478]; ZYX (BioGRID) [PMID 36114006].
CCNF is in a complex with CCNB1 (CORUM) [PMID 10716937]; CDK1 (CORUM) [PMID 10716937]; CUL1 (IntAct) [PMID 14681455, 15520277, 20596027, 34445249]; RBX1 (IntAct) [PMID 14681455, 15520277, 20596027, 34445249]; SKP1 (IntAct) [PMID 14681455, 15520277, 20596027, 34445249].